Schwann cell differentiation
Homo sapiens, Gene Ontology annotations

The process in which a relatively unspecialized cell acquires the specialized features of a Schwann cell. Schwann cells are found in the peripheral nervous system, where they insulate neurons and axons, and regulate the environment in which neurons function.

Identifier: GO:0014037
Parent terms: is a glial cell differentiation; part of peripheral nervous system development
Child terms with annotated genes: Schwann cell development (27)
Aspect: biological process
Evidence codes: IEA electronic annotation; IMP mutant phenotype; ISS sequence or structural similarity

Genes annotated directly (6):
- ADGRG6 (adhesion G protein-coupled receptor G6): involved in, IMP PMID:24227709; IEA
- DAG1 (dystroglycan 1): involved in, IEA
- EGR2 (early growth response 2): involved in, ISS
- ERBB3 (erb-b2 receptor tyrosine kinase 3): involved in, ISS
- GPC1 (glypican 1): involved in, ISS
- LAMA2 (laminin subunit alpha 2): involved in, IEA

Further genes annotated to more specific terms (24):
PALS1 ARHGEF10 MAP2K1 SOD1 LGI4 ERBB2 CNTNAP1 MAPK3 SOS1 PLEC SIRT2 NCMAP NDRG1 MYOC DICER1 PI4KA NF1 HRAS GRB2 RAF1 PARD3 SKI MAPK1 PRX
